Organism: Homo sapiens
Source: DIANA-TarBase v9

Targets supported by HITS-CLIP (232):
ABCA5, ADSL, AGO2, AGPAT5, AHCYL2, AKAP9, ANKRD11, ANP32A, APBB2, ARGLU1, ARID4B, ARIH2, ARNT2, ARPC1A, ATF7IP, ATM, ATP1A1, ATP2B1, ATP4A, ATXN10, BCL2L2, BHLHE40, BLTP1, BMP2, BRWD1,
BTBD1, BTBD3, CAND1, CBFA2T2, CDK17, CDK5R1, CEMIP2, CEP350, CHD9, CHM, CLCC1, CNTNAP1, COCH, COMMD3-BMI1, COX6A1, CPEB2, CPEB3, CPOX, CPSF6, DCAF6, DCLRE1C, DDIT4, DDX3X, DNAH7, DNAJC1,
EEF2, EFTUD2, EIF4A2, EIF4G2, EIF4G3, ENO1, ENSG00000228144, ENSG00000268400, ENSG00000284431, EPHB1, EPN2, ERG, EZH1, FAM120A, FAM169A, FAT3, FBXO5, FERMT2, FGL2, FNBP1L, FOLR2, FTO, GAREM1, GAS7, GID4,
GLS, GLUL, GMEB1, GOLGA6L4, GOPC, GPM6A, GPX4, GRIN1, GSS, GUCY1A2, GUCY1B1, HCFC1, HECTD2, HERC3, HMGXB4, HOMEZ, HS2ST1, IDH1, IGF2R, IKBKB, ITGAV, ITIH5, ITPRID2, KAT2B, KDM5A,
KIAA0232, KIAA0513, KIF1B, KIF5A, KIF5B, KLHL8, KMT2A, KMT2E, L1CAM, LGALSL, LRRN3, MAGED2, MAP1B, MAP3K3, MARCHF6, MARCHF7, MDN1, MED13, MED18, MIMS1, MMD, MOSMO, MPDZ, MRAS, MRPS23,
MT-CO3, MTPN, MTREX, MYO5A, NARS1, NDFIP2, NDUFS1, NKIRAS1, NOS2, NR4A3, NRAS, NRDC, NRXN3, NTM, OSBP, PCSK1, PDHX, PDIA3, PDK3, PEA15, PET100, PEX19, PGRMC1, PIP4K2B, PLEC,
PLP1, PLRG1, PLXNA2, PMP2, POLR2B, PPP1R10, PPP3CA, PPP4R2, PPP4R3B, PRDM1, PRKACA, PRKACB, PRKCE, PRPF8, PTBP3, PTDSS1, PUM2, RAB10, RAB35, RAB9B, RABGAP1, RAD21, RBM12, RBM39, RBMS1,
RCAN2, REEP3, REV3L, RIMKLB, RNF180, RORA, RTN1, RUSC2, SAMTOR, SC5D, SCD5, SEC31A, SEPTIN3, SEPTIN7, SERINC1, SETD2, SH3PXD2A, SLC25A3, SLC25A4, SLC32A1, SLC35F3, SLC40A1, SMARCA2, SMARCA4, SMIM13,
SOCS7, SOX11, SPARC, ST8SIA2, TAOK1, TCIM, TEX2, TM9SF2, TMBIM4, TMEM214, TMEM47, TMTC3, TPI1, TRIB1, TTYH3, UBASH3B, UBR4, UCHL1, UGT8, UNC5D, USP33, VCP, VDAC3, VPS13A, VWA5A,
WDR37, WLS, XPNPEP1, YWHAZ, ZMYM2, ZNF281, ZNF487

Targets supported by Microarrays, Western Blot (1):
- MGMT (O-6-methylguanine-DNA methyltransferase)

Targets supported by qCLASH (1):
- SAMD4A (sterile alpha motif domain containing 4A)

microRNA: hsa-miR-497-3p
